# WEE1 (WEE1 G2 checkpoint kinase)

Organism: Homo sapiens
Source: PTMsigDB
Category: kinase substrate sites from in vitro kinase-to-phosphosite screens

Substrates and sites (7):
- HNRNPA3 (heterogeneous nuclear ribonucleoprotein A3): Y351
- INPPL1 (inositol polyphosphate phosphatase like 1): Y190
- FLNA (filamin A): Y1632
- HNRNPUL1 (heterogeneous nuclear ribonucleoprotein U like 1): Y68
- HSP90B1 (heat shock protein 90 beta family member 1): Y677
- YBX1 (Y-box binding protein 1): Y158
- HNRNPUL2 (heterogeneous nuclear ribonucleoprotein U like 2): Y215
